# neurofilament

Organism: Homo sapiens
Source: Harmonizome dataset GO Cellular Component Annotations 2015
Set type: cellular component

A type of intermediate filament found in the core of neuronal axons. Neurofilaments are heteropolymers composed of three type IV polypeptides: NF-L, NF-M, and NF-H (for low, middle, and high molecular weight). Neurofilaments are responsible for the radial growth of an axon and determine axonal diameter. (Gene Ontology, GO_0005883)

Genes (9):
- DLGAP2 (DLG associated protein 2)
- INA (internexin neuronal intermediate filament protein alpha)
- LDLRAP1 (low density lipoprotein receptor adaptor protein 1)
- NEFH (neurofilament heavy chain)
- NEFL (neurofilament light chain)
- NEFM (neurofilament medium chain)
- NRP1 (neuropilin 1)
- PRPH (peripherin)
- SHANK2 (SH3 and multiple ankyrin repeat domains 2)

Link: http://amigo.geneontology.org/amigo/term/GO:0005883
